Organism: Canis lupus familiaris
Source: Gene Ontology annotations
Aspect: molecular function
Evidence codes: IEA electronic annotation

Genes annotated directly (2):
- CBR3 (carbonyl reductase 3): enables, IEA
- LOC610164 (carbonyl reductase [NADPH] 1): enables, IEA

GO term: prostaglandin E2 9-reductase activity
Catalysis of the reaction: (5Z,13E)-(15S)-9-alpha,11-alpha,15-trihydroxyprosta-5,13-dienoate + NADP+ = (5Z,13E)-(15S)-11-alpha,15-dihydroxy-9-oxoprosta-5,13-dienoate + NADPH.
Identifier: GO:0050221
Parent terms: is a oxidoreductase activity, acting on the CH-OH group of donors, NAD or NADP as acceptor
